# acetyl-CoA carboxylase activity

Organism: Canis lupus familiaris
Source: Gene Ontology annotations
Aspect: molecular function
Evidence codes: IBA biological aspect of ancestor; IEA electronic annotation

Catalysis of the reaction: ATP + acetyl-CoA + HCO3- = ADP + phosphate + malonyl-CoA.

Genes annotated directly (2):
- ACACA (acetyl-CoA carboxylase alpha): enables, IEA; IBA
- ACACB (acetyl-CoA carboxylase beta): enables, IEA; IBA

Identifier: GO:0003989
Parent terms: is a CoA carboxylase activity
